Organism: Mus musculus
Source: Gene Ontology annotations
Aspect: biological process
Evidence codes: IDA direct assay; IEA electronic annotation; ISO sequence orthology

Genes annotated directly (4):
- Il1b (interleukin 1 beta): involved in, IDA PMID:16865359
- Rab11fip1 (RAB11 family interacting protein 1 (class I)): involved in, ISO
- Rab11fip3 (RAB11 family interacting protein 3 (class II)): involved in, IEA; ISO
- Rab11fip5 (RAB11 family interacting protein 5 (class I)): involved in, ISO

GO term: negative regulation of adiponectin secretion
Any process that stops, prevents, or reduces the frequency, rate or extent of the regulated release of adiponectin from a cell.
Identifier: GO:0070164
Synonyms: down regulation of adiponectin secretion; down-regulation of adiponectin secretion; downregulation of adiponectin secretion
Parent terms: is a negative regulation of hormone secretion; is a negative regulation of protein secretion; is a negative regulation of multicellular organismal process; is a regulation of adiponectin secretion
Regulates: negatively regulates adiponectin secretion
